eczema herpeticum
Rattus norvegicus, Alliance of Genome Resources disease annotations

A herpes simplex that results in infection located in skin, effected by preexisting dermatosis, has material basis in Human herpesvirus 1 (Simplexvirus humanalpha1) or 2 (Simplexvirus humanalpha2). The infection has symptom watery blisters, has symptom fever, and has symptom swelling of the lymph nodes.

Identifier: DOID:9123
Synonyms: eczema vaccinatum; herpes simplex dermatitis; herpes simplex dermatitis of eyelid; herpes simplex eyelid dermatitis; herpes simplex virus dermatitis; herpes simplex virus eyelid dermatitis
Parent terms: is a herpes simplex; is a Eczematous Skin Diseases
Evidence codes: IEA electronic annotation

Associated genes (2):
- Ido1 (indoleamine 2,3-dioxygenase 1): marker via orthology, IEA based on IDO1 (Hsa)
- Ifng (interferon gamma): implicated via orthology, IEA based on IFNG (Hsa) | marker via orthology, IEA based on IFNG (Hsa)
